ribonucleoprotein complex binding
Schizosaccharomyces pombe, Gene Ontology annotations

Binding to a complex of RNA and protein.

Identifier: GO:0043021
Synonyms: protein-RNA complex binding; ribonucleoprotein binding; RNP binding
Parent terms: is a protein-containing complex binding
Child terms with annotated genes: signal recognition particle binding (5); snoRNP binding (1); ribosome binding (37); snRNP binding (4); preribosome binding (2)
Aspect: molecular function
Evidence codes: IBA biological aspect of ancestor; IEA electronic annotation

Genes annotated directly (3):
- rpp101 (ribosomal protein P1): enables, IBA
- rpp102 (ribosomal protein P1): enables, IBA
- rpp103 (ribosomal protein P1): enables, IBA

Genes annotated directly: enables, IEA (4):
bud20, erb1, ppp1, ytm1

Further genes annotated to more specific terms (49):
smb1, tma22, tif211, der1, srp101, cid14, rng3, mdm28, guf1, eft202, rei1, tif6, sec61, mba1, rrf1, rsd1, hel2, tif512, cbp6, rli1, srp72, rix7, sui1, new4, SPOM_SPAC27E2.03C,
prp11, srp102, sec6102, sce3, mtf2, mti3, nmd3, dhx29, sgt1, rqc2, gcn1, rkr1, eif21, eft201, mtg2, tif51, srp68, SPOM_SPAC1687.17C, ria1, rmt3, mti2, zuo1, cpc2, mrh5
